GO0042995 cell projection
Homo sapiens, miEAA, miRWalk GO mature

microRNAs (90):
hsa-miR-10a-5p, hsa-miR-9-5p, hsa-miR-455-3p, hsa-miR-99a-5p, hsa-miR-18a-5p, hsa-miR-615-3p, hsa-miR-221-3p, hsa-miR-19a-3p, hsa-miR-24-3p, hsa-miR-31-5p, hsa-let-7c-5p, hsa-miR-107, hsa-miR-505-5p, hsa-mir-106a, hsa-miR-519c-3p, hsa-miR-135b-5p, hsa-miR-324-3p, hsa-let-7b-5p, hsa-miR-33a-5p, hsa-miR-222-3p, hsa-miR-3200-3p, hsa-miR-23a-3p, hsa-miR-149-5p, hsa-miR-133a-3p, hsa-miR-92a-3p,
hsa-miR-103a-3p, hsa-miR-218-5p, hsa-miR-34a-5p, hsa-miR-194-5p, hsa-miR-10a-3p, hsa-miR-215-5p, hsa-miR-335-5p, hsa-miR-144-3p, hsa-miR-484, hsa-miR-421, hsa-miR-141-3p, hsa-miR-299-5p, hsa-miR-1-3p, hsa-miR-22-3p, hsa-miR-30a-3p, hsa-miR-124-3p, hsa-miR-217-5p, hsa-miR-125a-5p, hsa-miR-16-5p, hsa-miR-296-3p, hsa-miR-92b-3p, hsa-miR-374b-5p, hsa-miR-1229-3p, hsa-miR-331-3p, hsa-miR-125b-5p,
hsa-miR-23b-3p, hsa-miR-29a-3p, hsa-miR-519a-3p, hsa-miR-505-3p, hsa-miR-30a-5p, hsa-miR-19b-3p, hsa-miR-193b-3p, hsa-miR-106b-5p, hsa-miR-339-5p, hsa-miR-17-5p, hsa-miR-30e-3p, hsa-miR-186-5p, hsa-miR-330-5p, hsa-let-7e-5p, hsa-let-7a-5p, hsa-miR-214-3p, hsa-miR-146a-5p, hsa-miR-26a-5p, hsa-miR-301a-3p, hsa-miR-494-3p, hsa-miR-216a-5p, hsa-miR-181b-5p, hsa-miR-130b-3p, hsa-miR-200b-3p, hsa-miR-155-5p,
hsa-miR-20a-5p, hsa-mir-106b, hsa-miR-375-3p, hsa-miR-26b-5p, hsa-let-7d, hsa-miR-192-5p, hsa-miR-29b-3p, hsa-miR-519d-3p, hsa-miR-93-3p, hsa-miR-21-5p, hsa-miR-148b-3p, hsa-miR-423-5p, hsa-miR-132-3p, hsa-miR-93-5p, hsa-miR-98-5p
